Organism: Homo sapiens
Source: Enrichr library Rummagene signatures
Set type: gene sets mined from supplementary tables of open-access papers
Resource: https://rummagene.com/

Labelled up (145):
YIPF5, ADRA2A, CAMSAP1, PIEZO2, LPXN, SDK2, EFNB3, SH3BP4, FPR3, MICOS10-NBL1, COL1A2, COL14A1, CDC14B, LGR4, PTPRO, SLC22A5, LMO4, LGALS3BP, NYNRIN, DTX3, FRK, FTO, SOBP, GLB1L, MITF,
DCLRE1C, CCNB2, HLA-DOB, ITGA2, DZANK1, ZNF551, DIXDC1, HTR2B, ITM2C, XPO1, MOB3B, BHLHE41, EFCAB11, AGPS, COMP, YWHAB, DPT, SEPTIN8, NOTCH3, PTOV1, SH3BGRL3, RCAN3, CTSE, PLXNA1, MAP2K2,
GPX7, UBAC1, GZMK, HELLS, KCNN3, DPYSL3, CDC14C, GPC5, CDH6, STYXL1, APOE, SFXN3, ANKMY2, ENTREP1, STMN3, OAS3, MAP1A, TSPAN6, COG7, KDELR3, EFHC1, BCHE, TNFRSF21, IKZF2, HECTD3,
PLA2G4A, CLASP2, CCDC170, CDON, LPCAT4, TRMT13, ZBTB33, EFEMP2, FGF14, RPRD2, CBR4, DBR1, KIF26B, HLA-DMA, PMEPA1, BRD3, COTL1, HPS4, TRIM32, PKIA, TGFBI, CCNB1, POLR2L, PGM5, BRINP3,
LARP7, TPX2, PTCD2, SLAMF7, LYRM9, FPR2, MSRB2, ITGA9, NBL1, GNB5, MNS1, GATAD1, TSHZ2, PAK1, DEAF1, SCARB2, NDNF, MICALL2, SFRP4, TBC1D31, TLE2, DMD, ISYNA1, IGFBP4, FGF1,
CYB561, TP53BP1, RRM2, PERP, LXN, TMED3, UNC5B, MEOX1, PHLDA3, ZNF423, PTGER1, TM2D1, MICAL3, ALDH5A1, ASPN, KRT8, FSCN1, FCER1A, SOX4, JAG2

Gene list: PMC7659024-Supplemental Table 2.xlsx-Sheet1-GSE24206 Up
Study: PMC7659024, GSE24206
